Organism: Escherichia coli K-12
Source: Gene Ontology annotations
Aspect: cellular component
Evidence codes: IDA direct assay; IPI physical interaction

Genes annotated directly (4):
- pnp (polynucleotide phosphorylase): part of, IPI PMID:20729366
- eno (enolase): part of, IPI PMID:20729366
- rne (ribonuclease E): part of, IPI PMID:20729366; IDA PMID:7891559
- rhlB (ATP-dependent RNA helicase RhlB): part of, IPI PMID:20729366

GO term: bacterial degradosome
The degradosome is a protein complex playing a key role in mRNA degradation and RNA processing. It includes a RNA helicase, a 3'-5' phosphate-dependent PNPase and a RNase E bound-enolase.
Identifier: GO:1990061
Parent terms: is a cytoplasmic exosome (RNase complex); part of cytosol
